microRNA set: dendritic spine maintenance (GO:0097062)
Species: Homo sapiens
Database: miEAA, GO Annotations indirect mature

microRNAs (388):
hsa-let-7a-2-3p, hsa-let-7a-3p, hsa-let-7a-5p, hsa-let-7b-3p, hsa-let-7b-5p, hsa-let-7c-5p, hsa-let-7d-5p, hsa-let-7e-5p, hsa-let-7f-1-3p, hsa-let-7f-5p, hsa-let-7g-3p, hsa-let-7g-5p, hsa-let-7i-5p, hsa-miR-1-3p, hsa-miR-100-5p, hsa-miR-101-3p, hsa-miR-106a-5p, hsa-miR-106b-5p, hsa-miR-10b-3p, hsa-miR-1208, hsa-miR-122-5p, hsa-miR-1225-3p, hsa-miR-1226-3p, hsa-miR-1233-3p, hsa-miR-124-3p,
hsa-miR-1249-5p, hsa-miR-1253, hsa-miR-1255a, hsa-miR-1255b-5p, hsa-miR-125a-3p, hsa-miR-125b-1-3p, hsa-miR-125b-2-3p, hsa-miR-125b-5p, hsa-miR-1260a, hsa-miR-1260b, hsa-miR-1271-5p, hsa-miR-1273h-5p, hsa-miR-1275, hsa-miR-1277-5p, hsa-miR-128-3p, hsa-miR-1287-5p, hsa-miR-1294, hsa-miR-130a-3p, hsa-miR-130b-3p, hsa-miR-133a-3p, hsa-miR-133b, hsa-miR-136-3p, hsa-miR-138-5p, hsa-miR-139-5p, hsa-miR-140-5p,
hsa-miR-141-3p, hsa-miR-143-3p, hsa-miR-144-5p, hsa-miR-145-5p, hsa-miR-1468-3p, hsa-miR-148a-3p, hsa-miR-148b-3p, hsa-miR-149-3p, hsa-miR-150-3p, hsa-miR-152-3p, hsa-miR-15b-3p, hsa-miR-15b-5p, hsa-miR-16-5p, hsa-miR-17-5p, hsa-miR-181b-5p, hsa-miR-182-5p, hsa-miR-1827, hsa-miR-183-5p, hsa-miR-185-5p, hsa-miR-188-3p, hsa-miR-190a-3p, hsa-miR-1910-3p, hsa-miR-192-5p, hsa-miR-193b-3p, hsa-miR-194-5p,
hsa-miR-195-5p, hsa-miR-196a-5p, hsa-miR-199a-3p, hsa-miR-199a-5p, hsa-miR-199b-3p, hsa-miR-199b-5p, hsa-miR-202-3p, hsa-miR-203a-3p, hsa-miR-206, hsa-miR-20a-5p, hsa-miR-20b-5p, hsa-miR-21-5p, hsa-miR-214-5p, hsa-miR-215-5p, hsa-miR-217-5p, hsa-miR-218-5p, hsa-miR-221-5p, hsa-miR-222-5p, hsa-miR-223-3p, hsa-miR-223-5p, hsa-miR-224-3p, hsa-miR-224-5p, hsa-miR-2467-3p, hsa-miR-2682-5p, hsa-miR-26b-5p,
hsa-miR-300, hsa-miR-301a-3p, hsa-miR-301b-3p, hsa-miR-302a-3p, hsa-miR-302a-5p, hsa-miR-302b-3p, hsa-miR-302c-3p, hsa-miR-302d-3p, hsa-miR-302e, hsa-miR-30a-5p, hsa-miR-30b-3p, hsa-miR-30c-1-3p, hsa-miR-30c-2-3p, hsa-miR-3122, hsa-miR-3124-3p, hsa-miR-3125, hsa-miR-3148, hsa-miR-3156-3p, hsa-miR-3163, hsa-miR-3173-3p, hsa-miR-3175, hsa-miR-3180-5p, hsa-miR-3191-5p, hsa-miR-3200-5p, hsa-miR-320a-3p,
hsa-miR-329-3p, hsa-miR-335-5p, hsa-miR-33a-3p, hsa-miR-340-5p, hsa-miR-342-3p, hsa-miR-34a-3p, hsa-miR-34a-5p, hsa-miR-34b-5p, hsa-miR-34c-3p, hsa-miR-3609, hsa-miR-3613-3p, hsa-miR-3617-3p, hsa-miR-362-3p, hsa-miR-363-5p, hsa-miR-3646, hsa-miR-3652, hsa-miR-3661, hsa-miR-3662, hsa-miR-3666, hsa-miR-3680-5p, hsa-miR-3682-3p, hsa-miR-3689a-3p, hsa-miR-3689b-3p, hsa-miR-3689c, hsa-miR-372-3p,
hsa-miR-373-3p, hsa-miR-375-3p, hsa-miR-376a-3p, hsa-miR-376c-3p, hsa-miR-377-3p, hsa-miR-378a-3p, hsa-miR-381-3p, hsa-miR-382-5p, hsa-miR-383-5p, hsa-miR-3913-5p, hsa-miR-3916, hsa-miR-3919, hsa-miR-3924, hsa-miR-3927-3p, hsa-miR-3929, hsa-miR-3935, hsa-miR-3941, hsa-miR-409-3p, hsa-miR-4260, hsa-miR-4266, hsa-miR-4295, hsa-miR-4299, hsa-miR-431-5p, hsa-miR-4310, hsa-miR-4423-3p,
hsa-miR-4430, hsa-miR-4433a-3p, hsa-miR-4433a-5p, hsa-miR-4433b-5p, hsa-miR-4456, hsa-miR-4457, hsa-miR-4458, hsa-miR-4477a, hsa-miR-4478, hsa-miR-448, hsa-miR-449c-5p, hsa-miR-4500, hsa-miR-4505, hsa-miR-4508, hsa-miR-450a-1-3p, hsa-miR-450a-2-3p, hsa-miR-4511, hsa-miR-4525, hsa-miR-4535, hsa-miR-4539, hsa-miR-454-3p, hsa-miR-4639-3p, hsa-miR-4641, hsa-miR-4643, hsa-miR-4652-3p,
hsa-miR-4655-5p, hsa-miR-466, hsa-miR-4665-5p, hsa-miR-4666a-3p, hsa-miR-4668-5p, hsa-miR-4670-3p, hsa-miR-4695-5p, hsa-miR-4701-5p, hsa-miR-4710, hsa-miR-4716-3p, hsa-miR-4719, hsa-miR-4723-5p, hsa-miR-4727-5p, hsa-miR-4728-5p, hsa-miR-4755-3p, hsa-miR-4779, hsa-miR-4789-3p, hsa-miR-4789-5p, hsa-miR-4798-3p, hsa-miR-4800-5p, hsa-miR-484, hsa-miR-485-5p, hsa-miR-486-5p, hsa-miR-488-5p, hsa-miR-490-3p,
hsa-miR-492, hsa-miR-494-3p, hsa-miR-495-3p, hsa-miR-497-5p, hsa-miR-5001-3p, hsa-miR-5003-5p, hsa-miR-500a-3p, hsa-miR-5010-5p, hsa-miR-5011-5p, hsa-miR-502-5p, hsa-miR-503-5p, hsa-miR-506-5p, hsa-miR-5090, hsa-miR-511-3p, hsa-miR-518c-5p, hsa-miR-519a-3p, hsa-miR-519b-3p, hsa-miR-519c-3p, hsa-miR-519d-3p, hsa-miR-520a-3p, hsa-miR-520a-5p, hsa-miR-520b-3p, hsa-miR-520c-3p, hsa-miR-520d-3p, hsa-miR-520d-5p,
hsa-miR-520e-3p, hsa-miR-520g-3p, hsa-miR-520h, hsa-miR-522-3p, hsa-miR-524-5p, hsa-miR-525-5p, hsa-miR-526b-3p, hsa-miR-539-5p, hsa-miR-544a, hsa-miR-548ac, hsa-miR-548ah-5p, hsa-miR-548aj-5p, hsa-miR-548as-3p, hsa-miR-548at-5p, hsa-miR-548az-5p, hsa-miR-548bb-3p, hsa-miR-548c-3p, hsa-miR-548d-3p, hsa-miR-548f-5p, hsa-miR-548g-5p, hsa-miR-548h-3p, hsa-miR-548n, hsa-miR-548q, hsa-miR-548t-5p, hsa-miR-548u,
hsa-miR-548x-5p, hsa-miR-548z, hsa-miR-551b-5p, hsa-miR-5572, hsa-miR-5580-3p, hsa-miR-5582-5p, hsa-miR-5586-3p, hsa-miR-5680, hsa-miR-5681a, hsa-miR-5688, hsa-miR-5698, hsa-miR-570-3p, hsa-miR-577, hsa-miR-5787, hsa-miR-583, hsa-miR-584-5p, hsa-miR-588, hsa-miR-592, hsa-miR-597-5p, hsa-miR-603, hsa-miR-605-3p, hsa-miR-6084, hsa-miR-6124, hsa-miR-615-3p, hsa-miR-625-5p,
hsa-miR-629-3p, hsa-miR-630, hsa-miR-631, hsa-miR-635, hsa-miR-647, hsa-miR-6511a-5p, hsa-miR-6513-5p, hsa-miR-659-5p, hsa-miR-665, hsa-miR-6727-5p, hsa-miR-6731-5p, hsa-miR-6738-3p, hsa-miR-6740-5p, hsa-miR-6744-5p, hsa-miR-6745, hsa-miR-675-3p, hsa-miR-6751-5p, hsa-miR-6755-3p, hsa-miR-6760-3p, hsa-miR-6762-3p, hsa-miR-6764-3p, hsa-miR-6770-5p, hsa-miR-6774-5p, hsa-miR-6775-5p, hsa-miR-6779-5p,
hsa-miR-6780a-5p, hsa-miR-6785-5p, hsa-miR-6788-5p, hsa-miR-6794-3p, hsa-miR-6794-5p, hsa-miR-6797-5p, hsa-miR-6799-5p, hsa-miR-6803-5p, hsa-miR-6804-5p, hsa-miR-6807-5p, hsa-miR-6808-5p, hsa-miR-6817-3p, hsa-miR-6824-3p, hsa-miR-6825-5p, hsa-miR-6831-5p, hsa-miR-6840-3p, hsa-miR-6842-3p, hsa-miR-6859-5p, hsa-miR-6861-3p, hsa-miR-6867-5p, hsa-miR-6868-5p, hsa-miR-6870-5p, hsa-miR-6873-3p, hsa-miR-6883-5p, hsa-miR-6884-3p,
hsa-miR-6884-5p, hsa-miR-6891-5p, hsa-miR-6893-5p, hsa-miR-6894-5p, hsa-miR-7-1-3p, hsa-miR-7-2-3p, hsa-miR-7-5p, hsa-miR-7106-5p, hsa-miR-7108-3p, hsa-miR-7109-5p, hsa-miR-7110-3p, hsa-miR-7111-5p, hsa-miR-7151-5p, hsa-miR-7157-5p, hsa-miR-7160-5p, hsa-miR-7161-3p, hsa-miR-7161-5p, hsa-miR-7162-3p, hsa-miR-7855-5p, hsa-miR-7978, hsa-miR-8060, hsa-miR-8071, hsa-miR-8073, hsa-miR-8085, hsa-miR-8485,
hsa-miR-885-3p, hsa-miR-885-5p, hsa-miR-887-5p, hsa-miR-892c-5p, hsa-miR-92a-3p, hsa-miR-93-3p, hsa-miR-93-5p, hsa-miR-940, hsa-miR-96-5p, hsa-miR-98-3p, hsa-miR-98-5p, hsa-miR-99a-5p, hsa-miR-99b-5p
